# Ferric Citrate iModulon

Organism: Escherichia coli K-12 MG1655
Source: iModulonDB, dataset modulome
Method: independent component analysis of an RNA expression compendium
Expression variance explained: 0.19%

Member genes:
- fecE (b4287): ferric citrate ABC transporter ATP binding subunit [Inorganic ion transport and metabolism]
- fecD (b4288): ferric citrate ABC transporter membrane subunit FecD [Inorganic ion transport and metabolism]
- fecC (b4289): ferric citrate ABC transporter membrane subunit FecC [Inorganic ion transport and metabolism]
- fecB (b4290): ferric citrate ABC transporter periplasmic binding protein [Inorganic ion transport and metabolism]
- fecA (b4291): ferric citrate outer membrane transporter [Inorganic ion transport and metabolism]

Regulator: PdhR+HypT+Nac+Crp+Fur+FecI
Function: Ferric citrate transporter; iron uptake under intracellular limitation
Category: Metal Homeostasis
Overlap with the known regulon: precision 100%, recall 100%
